Organism: Mus musculus
Source: Mouse Genome Informatics, Mammalian Phenotype annotations of single-gene genotypes

Genes whose perturbation gives this phenotype (4):
- Hsd11b1 (hydroxysteroid 11-beta dehydrogenase 1): Hsd11b1<tm1a(KOMP)Wtsi>/Hsd11b1<tm1a(KOMP)Wtsi> PMID:24667799
- Pgp (phosphoglycolate phosphatase): Pgp<tm1.2Ango>/Pgp<tm1.2Ango> PMID:27731369
- Pkn2 (protein kinase N2): Pkn2<tm1a(KOMP)Wtsi>/Pkn2<tm1a(KOMP)Wtsi> PMID:26774483
- Tlr4 (toll-like receptor 4): Tlr4<tm1.1Djh>/Tlr4<tm1.1Djh> PMID:19786028

Further genes annotated to more specific terms (152):
Acp1, Aktip, Alg2, Arhgap1, Atm, Babam2, BC004004, Brca1, Brca2, Btrc, Bub1, Cacybp, Cbx2, Cbx7, Ccdc6, Ccdc80, Cd44, Cdkn1a, Cdkn2a, Cdkn2b, Cirbp, Clpp, Col17a1, Cripto, Ctc1,
Dcun1d1, Dkc1, Dnm1l, Dok1, Dph1, Dsg2, Eif3e, Ep300, Ercc6l, Fbxo22, Fbxo4, Fdxr, Fen1, Fgfr3, Fn1, Fndc3b, Fxn, Gadd45a, Gcn1, Ggct, Glrx3, Gnl3, Hat1, Hdgfl2, Hint1,
Hmgn1, Hspb1, Htatip2, Hus1, Igfbp7, Inca1, Ing1, Ip6k2, Itgb1, Jun, Jund, Kat2a, Katnb1, Kif18a, Kmt2a, Lats1, Lig1, Lig4, Lmna, Lum, Lyar, Lzts1, Mad2l1bp, Map3k7, Mapk3,
Mcm4, Mcm8, Mcm9, Mdm2, Med1, Med31, Mif, Myc, Nbn, Ncoa4, Ncoa6, Ndrg2, Nedd4, Nono, Npm1, Nupr1, Oga, P2rx2, Pak2, Patz1, Pcbp4, Pdgfra, Pdgfrb, Phc2, Phf14,
Pik3cb, Pml, Polb, Pole4, Ppp1r13l, Ppp5c, Prmt6, Psme3, Ptges3, Ptk2, Rad54l2, Raf1, Rangrf, Rb1, Rbl1, Rbm3, Recql, Rheb, Rnaseh2b, Rnf8, Rpl29, Sertad2, Sesn2, Shmt2, Sirt2,
Ski, Skil, Slc7a11, Slk, Smarcal1, Sod1, Sp2, Sprtn, Stag1, Stip1, Sulf1, Sulf2, Taf4, Tln2, Tnf, Top1mt, Topors, Trap1, Trp53, Txnrd1, Txnrd2, Ube2o, Uimc1, Usp11, Vcl,
Wasl, Ybx1

Phenotype: abnormal fibroblast proliferation
anomaly in the ability of a fibroblast cell population to undergo expansion by cell division
Identifier: MP:0011702
Parent terms: is a abnormal cell proliferation; is a abnormal fibroblast physiology
Child terms with annotated genes: increased fibroblast proliferation (42); decreased fibroblast proliferation (112)
